NT5C1A
Homo sapiens, miEAA, miRTarBase mature

microRNAs (6):
hsa-miR-24-3p, hsa-miR-574-5p, hsa-miR-7977, hsa-miR-4284, hsa-miR-1295a, hsa-miR-335-5p
